TNFSF12 (Homo sapiens): relations recorded in MSigDB transcription factor motif sets

TNFSF12 has its expression controlled by AR; E4F1; GTF2A1; GTF2A2.